Organism: Homo sapiens
Source: Probes & Drugs

Targets (9):
- ALDOA (aldolase, fructose-bisphosphate A): biochemical pActivity 4.74
- DNAB: biochemical pActivity 4.49
- FBXO3 (F-box protein 3): biochemical pActivity 5.27
- FFP: biochemical pActivity 5.55
- GAA (alpha glucosidase): biochemical pActivity 5.05
- KDM4E (lysine demethylase 4E): biochemical pActivity 6.25
- MAPT (microtubule associated protein tau): biochemical pActivity 5.68
- RAD51 (RAD51 recombinase): biochemical pActivity 4.06
- RORC (RAR related orphan receptor C): biochemical pActivity 4.45

Compound: PD233775
